# abnormal motor learning

Organism: Mus musculus
Source: Mouse Genome Informatics, Mammalian Phenotype annotations of single-gene genotypes

anomaly in the ability to repeat a motor task requiring well coordinated movements and balance; measures cerebellar dependent learning

Genes whose perturbation gives this phenotype (64):
- Adck2 (aarF domain containing kinase 2): Adck2<tm1.1(KOMP)Vlcg>/Adck2<tm1.1(KOMP)Vlcg>
- Als2 (alsin Rho guanine nucleotide exchange factor): Als2<tm1Cai>/Als2<tm1Cai> PMID:16107644
- Apod (apolipoprotein D): Apod<tm1Dsan>/Apod<tm1Dsan> PMID:18419796
- Arhgap44 (Rho GTPase activating protein 44): Arhgap44<Gt(RRZ340)Byg>/Arhgap44<Gt(RRZ340)Byg> PMID:26969129
- Arl6ip5 (ADP-ribosylation factor-like 6 interacting protein 5): Arl6ip5<tm1Tnkk>/Arl6ip5<tm1Tnkk> PMID:22210510
- Atg4b (autophagy related 4B, cysteine peptidase): Atg4b<Gt(OST264114)Lex>/Atg4b<Gt(OST264114)Lex> PMID:20634410
- Atm (ataxia telangiectasia mutated): Atm<tm1Fwa>/Atm<tm1Fwa> PMID:10716718
- Bcl2l2 (BCL2-like 2): Bcl2l2<Gt(ROSA)41Sor>/Bcl2l2<Gt(ROSA)41Sor> PMID:18551174
- C1ql1 (complement component 1, q subcomponent-like 1): C1ql1<tm1.1Yuza>/C1ql1<tm1.1Yuza> PMID:25611509
- Ca8 (carbonic anhydrase 8): Car8<wdl>/Car8<wdl> PMID:26586559
- Cbln1os (cerebellin 1 precursor protein opposite strand): Cbln1os<em1Xis>/Cbln1os<em1Xis> PMID:33762741
- Cdc42ep4 (CDC42 effector protein 4): Cdc42ep4<tm1.1Ksh>/Cdc42ep4<tm1.1Ksh> PMID:26657011
- Cers1 (ceramide synthase 1): Cers1<tm1.1Kwi>/Cers1<tm1.1Kwi> PMID:23074226
- Chrna4 (cholinergic receptor, nicotinic, alpha polypeptide 4): Chrna4<tm1Lst>/Chrna4<+> PMID:11226318
- Cm (coloboma deletion region): Cm/+ PMID:8612329
- Cntnap3 (contactin associated protein-like 3): Cntnap3<tm1.1Tk>/Cntnap3<tm1.1Tk> PMID:26807827
- Ddc (dopa decarboxylase): Ddc<tm1.1Nwlh>/Ddc<tm1.1Nwlh> PMID:23275025
- Dock3 (dedicator of cyto-kinesis 3): Dock3<tm1Dasc>/Dock3<tm1Dasc> PMID:19129390
- Dscam (DS cell adhesion molecule): Dscam<del17>/Dscam<del17> PMID:21904980
- Fa2h (fatty acid 2-hydroxylase): Fa2h<tm1.1Hama>/Fa2h<tm1.1Hama> PMID:21491498
- Foxp2 (forkhead box P2): Foxp2<R552H>/Foxp2<+> PMID:18328704
- Gjc2 (gap junction protein, gamma 2): Gjc2<tm2.1Kwi>/Gjc2<tm2.1Kwi> PMID:21750683
- Gpr37l1 (G protein-coupled receptor 37-like 1): Gpr37l1<tm1.2Gtva>/Gpr37l1<tm1.2Gtva> PMID:24062445
- Gpr88 (G-protein coupled receptor 88): Gpr88<tm1.1(cre/GFP)Rpa>/Gpr88<tm1.1(cre/GFP)Rpa> PMID:23064379; Gpr88<tm1.2Ics>/Gpr88<tm1.2Ics> PMID:26188600
- Grid2 (glutamate receptor, ionotropic, delta 2): Grid2<ho-4J>/Grid2<ho-4J> PMID:11672610
- Grm4 (glutamate receptor, metabotropic 4): Grm4<tm1Hpn>/Grm4<tm1Hpn> PMID:8815915
- Hcn1 (hyperpolarization activated cyclic nucleotide gated potassium channel 1): Hcn1<tm2Kndl>/Hcn1<tm2Kndl> PMID:14651847
- Hspb2 (heat shock protein family B (small) member 2): Hspb2<tm1.1(KOMP)Vlcg>/Hspb2<tm1.1(KOMP)Vlcg>
- Htt (huntingtin): Htt<tm5Detl>/Htt<+> PMID:28927719
- Ip6k3 (inositol hexaphosphate kinase 3): Ip6k3<tm1.1Snyd>/Ip6k3<tm1.1Snyd> PMID:26245967
- Kansl1 (KAT8 regulatory NSL complex subunit 1): Kansl1<tm1b(EUCOMM)Hmgu>/Kansl1<+> PMID:28704368
- Kcnt1 (potassium channel, subfamily T, member 1): Kcnt1<tm1.2Acsc>/Kcnt1<tm1.2Acsc> PMID:32081855
- Mapt (microtubule-associated protein tau): Mapt<tm1(EGFP)Klt>/Mapt<tm1(EGFP)Klt> PMID:24913895
- Mecp2 (methyl CpG binding protein 2): Mecp2<tm1.1Jae>/Y PMID:22119903; Mecp2<tm1.1Joez>/Y PMID:22119903; Mecp2<tm4.1Bird>/Y PMID:26647311; 2 more
- Mid1 (midline 1): Mid1<tm1Mero>/Y PMID:20181585
- Neu2 (neuraminidase 2): Neu2<em1Kyp>/Neu2<em1Kyp> PMID:35217678
- Nqo2 (N-ribosyldihydronicotinamide quinone reductase 2): Nqo2<tm1Bout>/Nqo2<tm1Bout> PMID:20861374
- Nrcam (neuronal cell adhesion molecule): Nrcam<tm1Gmt>/Nrcam<tm1Gmt> PMID:19540269
- Nrxn1 (neurexin I): Nrxn1<tm1Sud>/Nrxn1<tm1Sud> PMID:19822762
- Park7 (Parkinson disease (autosomal recessive, early onset) 7): Park7<tm1Cai>/Park7<tm1Cai> PMID:18187333
- Pcp4 (Purkinje cell protein 4): Pcp4<tm1.1Jim>/Pcp4<tm1.1Jim> PMID:21576365
- Pex5l (peroxisomal biogenesis factor 5-like): Pex5l<tm1.1Chet>/Pex5l<tm1.1Chet> PMID:21593326
- Phyhipl (phytanoyl-CoA hydroxylase interacting protein-like): Phyhipl<em1Tsdk>/Phyhipl<em1Tsdk> PMID:33712038
- Pitx3 (paired-like homeodomain transcription factor 3): Pitx3<tm1.1(KOMP)Vlcg>/Pitx3<tm1.1(KOMP)Vlcg>
- Plat (plasminogen activator, tissue): Plat<tm1Mlg>/Plat<tm1Mlg> PMID:12917371
- Rab39b (RAB39B, member RAS oncogene family): Rab39b<em1Jfch>/Y PMID:32115408
- Rac3 (Rac family small GTPase 3): Rac3<tm1Idc>/Rac3<tm1Idc> PMID:15964829
- Rora (RAR-related orphan receptor alpha): Rora<sg>/Rora<sg> PMID:9520475; Rora<tm1Mba>/Rora<tm1Mba> PMID:9520475
- Shank3 (SH3 and multiple ankyrin repeat domains 3): Shank3<tm1Yhj>/Shank3<tm1Yhj> PMID:21558424; Shank3<tm3.1Gfng>/Shank3<tm3.1Gfng> PMID:26687841; Shank3<tm4.1Gfng>/Shank3<tm4.1Gfng> PMID:26687841; 2 more
- Slc24a2 (solute carrier family 24 (sodium/potassium/calcium exchanger), member 2): Slc24a2<tm1Jlyt>/Slc24a2<tm1Jlyt> PMID:16407245
- Slc24a3 (solute carrier family 24 (sodium/potassium/calcium exchanger), member 3): Slc24a3<em#Ebje>/Slc24a3<em#Ebje> PMID:33214341
- Slc6a8 (solute carrier family 6 (neurotransmitter transporter, creatine), member 8): Slc6a8<tm1e(KOMP)Wtsi>/Y PMID:30013483
- Snord116 (small nucleolar RNA, C/D box 116 cluster): Snord116<tm1.1Uta>/Snord116<+>
- Src (src proto-oncogene, non-receptor tyrosine kinase): Src<inl>/Src<inl> PMID:26464974
- Srcin1 (SRC kinase signaling inhibitor 1): Srcin1<tm1Fdc>/Srcin1<tm1Fdc> PMID:24453341
- Sst (somatostatin): Sst<tm1Ute>/Sst<tm1Ute> PMID:11430867
- Stau2 (staufen double-stranded RNA binding protein 2): Stau2<Gt(RRG396)Byg>/Stau2<Gt(RRG396)Byg> PMID:30979012
- Trappc9 (trafficking protein particle complex 9): Trappc9<em1Xyli>/Trappc9<em1Xyli> PMID:33208359
- Tspan6 (tetraspanin 6): Tspan6<tm2Vlcg>/Y PMID:28207852
- Ube3a (ubiquitin protein ligase E3A): Ube3a<tm1Alb>/Ube3a<+> PMID:9808466; Ube3a<em1Mjz>/Ube3a<em1Mjz> PMID:37389991; Ube3a<em1Mjz>/Ube3a<+> PMID:37389991
- Unc13c (unc-13 homolog C): Unc13c<tm1Bros>/Unc13c<tm1Bros> PMID:11150314
- Vim (vimentin): Vim<tm1Cba>/Vim<tm1Cba> PMID:9888296
- Zdhhc13 (zinc finger, DHHC domain containing 13): Zdhhc13<Gt(AC0492)Wtsi>/Zdhhc13<Gt(AC0492)Wtsi> PMID:23077216
- Zfyve26 (zinc finger, FYVE domain containing 26): Zfyve26<em1(IMPC)J>/Zfyve26<em1(IMPC)J>

Identifier: MP:0002804
Synonyms: motor learning abnormalities
Parent terms: is a abnormal learning/memory/conditioning
